microRNA set: POU5F1B
Species: Homo sapiens
Database: miEAA, miRTarBase mature

microRNAs (29):
hsa-miR-3163, hsa-miR-6843-3p, hsa-miR-371a-5p, hsa-miR-371b-5p, hsa-miR-8485, hsa-miR-7853-5p, hsa-miR-4433a-5p, hsa-miR-6840-3p, hsa-miR-616-5p, hsa-miR-4282, hsa-miR-1915-3p, hsa-miR-105-5p, hsa-miR-892a, hsa-miR-6764-5p, hsa-miR-4726-3p, hsa-miR-373-5p, hsa-miR-4698, hsa-miR-4669, hsa-miR-4693-5p, hsa-miR-590-3p, hsa-miR-5692a, hsa-miR-6848-3p, hsa-miR-8063, hsa-miR-2681-5p, hsa-miR-4318,
hsa-miR-4433b-5p, hsa-miR-372-5p, hsa-miR-3663-5p, hsa-miR-3657
